Phenotype: decreased interferon-alpha secretion
Species: Mus musculus
Database: Mouse Genome Informatics, Mammalian Phenotype annotations of single-gene genotypes
Description: decrease in the production or release of one of the type I interferons produced by peripheral blood leukocytes or lymphoblastoid cells that has antiviral activity and activates natural killer cells and B cells
Identifier: MP:0008563
Synonyms: decreased alpha-IFN secretion; decreased alpha-Interferon secretion; decreased IFN-alpha secretion; reduced alpha-IFN secretion; reduced alpha-Interferon secretion; reduced IFN-alpha secretion
Parent terms: is a abnormal interferon-alpha secretion; is a decreased interferon type I secretion

Genes whose perturbation gives this phenotype (27):
- Tlr9 (toll-like receptor 9): Tlr9<tm1Aki>/Tlr9<tm1Aki> PMID:17389237; Tlr9<M5Btlr>/Tlr9<+>
- Irf7 (interferon regulatory factor 7): Irf7<m1Btlr>/Irf7<m1Btlr>; Irf7<m1Btlr>/Irf7<+>
- Irak2 (interleukin-1 receptor-associated kinase 2): Irak2<tm1.1Pcoh>/? PMID:23918981
- Trim65 (tripartite motif-containing 65): Trim65<em1Cya>/Trim65<em1Cya> PMID:28031478
- Dhx58 (DExH-box helicase 58): Dhx58<tm1Gnb>/Dhx58<tm1Gnb> PMID:17475874
- Flt3 (FMS-like tyrosine kinase 3): Flt3<m1Btlr>/Flt3<m1Btlr> PMID:20457904
- Map3k8 (mitogen-activated protein kinase kinase kinase 8): Map3k8<M1Btlr>/Map3k8<M1Btlr>
- Mavs (mitochondrial antiviral signaling protein): Mavs<tm1Aki>/Mavs<tm1Aki> PMID:16785313
- Ifih1 (interferon induced with helicase C domain 1): Ifih1<tm1.1Cln>/Ifih1<tm1.1Cln> PMID:16714379
- Unc93b1 (unc-93 homolog B1, TLR signaling regulator): Unc93b1<tm1.1Kmiy>/Unc93b1<tm1.1Kmiy> PMID:21683627
- Irak4 (interleukin-1 receptor-associated kinase 4): Irak4<tm1Aki>/Irak4<tm1Aki> PMID:17485511; Irak4<tm2Aki>/Irak4<tm2Aki> PMID:17485511; Irak4<tm1Lix>/Irak4<tm1Lix> PMID:17470642
- Pacsin1 (protein kinase C and casein kinase substrate in neurons 1): Pacsin1<Gt(OST287788)Lex>/Pacsin1<Gt(OST287788)Lex> PMID:22488361
- Peli1 (pellino 1): Peli1<tm1.1Arte>/Peli1<tm1.1Arte> PMID:22902624
- Ifnar2 (interferon (alpha and beta) receptor 2): Ifnar2<m1Btlr>/Ifnar2<m1Btlr>
- Irf9 (interferon regulatory factor 9): Irf9<tm1Ttg>/Irf9<tm1Ttg> PMID:15800576
- Irak1 (interleukin-1 receptor-associated kinase 1): Irak1<tm1.1Pcoh>/? PMID:23918981
- Ifnar1 (interferon (alpha and beta) receptor 1): Ifnar1<tm1Agt>/Ifnar1<tm1Agt> PMID:17389237; Ifnar1<m1Btlr>/Ifnar1<m1Btlr>
- Irf5 (interferon regulatory factor 5): Irf5<tm1Ttg>/Irf5<tm1Ttg> PMID:22431588
- Cxcl5 (C-X-C motif chemokine ligand 5): Cxcl5<tm1.1Mkch>/Cxcl5<tm1.1Mkch> PMID:24509076
- Azi2 (5-azacytidine induced gene 2): Azi2<tm1Aki>/Azi2<tm1Aki> PMID:23610142
- Rsad2 (radical S-adenosyl methionine domain containing 2): Rsad2<tm1Aki>/Rsad2<tm1Aki> PMID:21435586
- Zc3h7ait: Zc3h7ait<em1Caox>/Zc3h7ait<em1Caox> PMID:31036902
- Myd88 (myeloid differentiation primary response gene 88): Myd88<tm1Aki>/Myd88<tm1Aki> PMID:15800576; Myd88<tm1Aki>/Myd88<tm1Aki> PMID:16985170
- Irf1 (interferon regulatory factor 1): Irf1<M1Btlr>/Irf1<M1Btlr>
- Tlr7 (toll-like receptor 7): Tlr7<tm1Aki>/Tlr7<tm1Aki> PMID:16985170
- Klra17 (killer cell lectin-like receptor, subfamily A, member 17): Klra17<tm1.1Apma>/Klra17<tm1.1Apma> PMID:19075287
- Mapk14 (mitogen-activated protein kinase 14): Mapk14<tm1Jda>/Mapk14<tm1Jda> PMID:19011223
